microRNA set: positive regulation of protein kinase C signaling
Species: Homo sapiens
Database: miEAA, miRPathDB GO Biological process mature

microRNAs (1):
hsa-miR-145-5p
